# epithelium migration

Organism: Gallus gallus
Source: Gene Ontology annotations
Aspect: biological process
Evidence codes: IEA electronic annotation; IMP mutant phenotype

The process in which the population of cells that make up an epithelium undergo directed movement.

Genes annotated directly (2):
- BVES (blood vessel epicardial substance): involved in, IMP (occurs in proepicardium) PMID:11493530
- GRHL2 (grainyhead like transcription factor 2): involved in, IEA

Further genes annotated to more specific terms (9):
PKN3, FAT2, ARSB, KANK1, ANLN, TESK1, FERMT1, KIT, NANOS1

Identifier: GO:0090132
Parent terms: is a tissue migration
Child terms with annotated genes: epithelial cell migration (9)
